GOBP_SUPEROXIDE_METABOLIC_PROCESS
Homo sapiens, MSigDB 2026.2.Hs, GO biological process

superoxide metabolic process

Exact source: GO:0006801

Members (71):
AGT ALOX12 APOA4 APP ATOX1 ATP7A BMP7 BST1 CCS CD177 CD36 CLEC7A CRP CYB5R4 CYBA CYBB CYGB DHFR DHFRP1 DUOX1 DUOX2 EDN1 ELAVL1 F2RL1 FBLN5
FPR2 GCH1 GNAI2 GSTP1 ITGAM ITGB2 MAPT MB MIR27B MT3 NCF1 NCF1B NCF1C NCF2 NCF4 NFE2L2 NOS2 NOS3 NOX1 NOX3 NOX4 NOX5 NOXA1 NOXO1 NQO1
PARK7 PON3 PRDX1 PRDX2 PREX1 PRG3 PRKCD PRKCE RAC1 RAC2 SH3PXD2A SH3PXD2B SHC1 SLC1A1 SOD1 SOD2 SOD3 SYK TAFA4 TGFB1 TYROBP
